Organism: Homo sapiens
Source: miEAA, miRTarBase mature

microRNAs (43):
hsa-miR-3689b-3p, hsa-miR-30b-3p, hsa-miR-6871-5p, hsa-miR-4767, hsa-miR-6864-3p, hsa-miR-4793-5p, hsa-miR-8073, hsa-miR-6888-5p, hsa-miR-409-3p, hsa-miR-640, hsa-miR-125a-3p, hsa-miR-7977, hsa-miR-210-5p, hsa-miR-4728-5p, hsa-miR-6883-5p, hsa-miR-7106-5p, hsa-miR-4786-5p, hsa-miR-149-3p, hsa-miR-24-3p, hsa-miR-3934-5p, hsa-miR-4433a-3p, hsa-miR-6807-5p, hsa-miR-6779-5p, hsa-miR-3689c, hsa-miR-6785-5p,
hsa-miR-1273h-5p, hsa-miR-6089, hsa-miR-383-3p, hsa-miR-4768-3p, hsa-miR-203a-3p, hsa-miR-221-5p, hsa-miR-345-3p, hsa-miR-6799-5p, hsa-miR-764, hsa-miR-6502-3p, hsa-miR-1-5p, hsa-miR-3689a-3p, hsa-miR-3672, hsa-miR-6780a-5p, hsa-miR-769-5p, hsa-miR-4284, hsa-miR-5186, hsa-miR-1224-3p

microRNA set: PDE7A
